# Machado-Joseph disease

Organism: Homo sapiens
Source: DISEASES (Jensen lab), knowledge channel; confidence from 1 to 5

An autosomal dominant cerebellar ataxia that is characterized by slow degeneration of the hindbrain and has material basis in expansion of CAG triplet repeats (glutamine) in the ATXN3 gene.

Genes annotated directly (1):
- ATXN3 (ataxin 3): confidence 5, MedlinePlus

Identifier: DOID:1440
Synonyms: autosomal dominant striatonigral degeneration; Azorean ataxia; Azorean disease; Azorean Neurologic Disease; Joseph Azorean Disease; Joseph Disease
Parent terms: is a autosomal dominant cerebellar ataxia
